# Transit Amplifying Cell Of colon - Large Intestine

Organism: Homo sapiens
Source: Enrichr library HuBMAP ASCTplusB augmented 2022
Set type: marker genes of a cell type
Resource: https://hubmapconsortium.github.io/ccf-asct-reporter/

Genes (101):
- RP11-281P11.1
- RP11-291O7.1
- RP11-28P17.3
- RP11-290L7.3
- RP11-272G22.1
- RP11-281H11.2
- RP11-281O15.2
- RP11-284L19.1
- RP11-288G3.4
- RP11-272G22.2
- RP11-274J15.2
- KRT20 (keratin 20)
- RP11-293B20.2
- RP11-290L1.7
- RP11-285M22.2
- RP11-271C24.3
- RP11-270F18.2
- RP11-288D15.1
- RP11-290P14.2
- RP11-282M16.1
- RP11-274E6.1
- RP11-294C11.11
- RP11-274B21.5
- RP11-274B18.3
- RP11-28O3.1
- RP11-291L19.1
- RP11-293K19.1
- RP11-290L1.4
- RP11-290O12.1
- RP11-284B18.3
- RP11-291L22.9
- RP11-272P10.3
- RP11-274B21.12
- RP11-288K12.1
- RP11-284H12.1
- RP11-293F5.8
- RP11-292I17.1
- RP11-274E7.2
- RP11-286H14.1
- RP11-294C11.3
- RP11-290L7.5
- RP11-288C17.3
- RP11-289I10.3
- RP11-292K15.2
- RP11-290L1.6
- RP11-270C12.3
- RP11-286H14.4
- RP11-293I14.2
- RP11-270M14.1
- RP11-287D1.3
- RP11-283C24.2
- RP11-274B21.13
- RP11-272J7.6
- RP11-274B21.3
- RP11-290I21.2
- RP11-293A21.2
- RP11-281B1.2
- RP11-293B7.1
- RP11-293G6__B.8
- RP11-272L13.4
- RP11-272G22.3
- RP11-286B5.1
- RP11-290H9.2
- RP11-289I10.2
- RP11-270L13.1
- RP11-272M24.2
- RP11-271K11.1
- RP11-282M24.1
- RP11-271K11.6
- RP11-289A15.1
- RP11-288H12.3
- RP11-289E15.1
- RP11-288G3.3
- RP11-272L13.2
- RP11-294C11.10
- RP11-288E14.2
- RP11-289K10.1
- RP11-270B14.1
- RP11-273P3.1
- RP11-292K15.1
- RP11-288C17.1
- RP11-287F9.1
- RP11-281O15.5
- RP11-290D2.5
- RP11-274B21.2
- RP11-28B23.1
- RP11-287J9.1
- RP11-286N22.8
- RP11-271K11.5
- RP11-281J9.1
- RP11-285A15.1
- RP11-291C6.1
- RP11-274E7.1
- RP11-286H14.2
- RP11-294C11.1
- RP11-293D9.2
- RP11-292B8.2
- RP11-274B21.4
- RP11-281O15.7
- RP11-274B21.1
- RP11-291H24.1
